Organism: Homo sapiens
Source: CellMarker 2.0
Tissue: Intestine
Condition: Colorectal Cancer

Marker genes (4):
- TCF7 (transcription factor 7): experiment (PMID 33463049, 34956194)
- CCR7 (C-C motif chemokine receptor 7): experiment (PMID 33463049, 34956194)
- LEF1 (lymphoid enhancer binding factor 1): experiment (PMID 34956194)
- SELL (selectin L): experiment (PMID 34956194)

Cell type: Naive T(Th0) cell, Intestine, Colorectal Cancer
Cell Ontology: CL:0000898
Papers: Multiregion single-cell sequencing reveals the transcriptional landscape of the immune microenvironment of colorectal cancer. Clinical and translational medicine 2021 (PMID 33463049) | Single-Cell Transcriptome Analysis Reveals RGS1 as a New Marker and Promoting Factor for T-Cell Exhaustion in Multiple Cancers. Frontiers in immunology 2021 (PMID 34956194)
